Organism: Mus musculus
Source: MSigDB 2026.2.Mm, Mammalian Phenotype Ontology

Members (7):
- Becn1 (beclin 1, autophagy related)
- Wnt3 (WNT family member 3)
- Ctnnb1 (catenin beta 1)
- Brca1 (breast cancer 1, early onset)
- Nodal (nodal growth differentiation factor)
- Prmt1 (protein arginine N-methyltransferase 1)
- Acvr1 (activin A receptor, type 1)

Set: MP_ABSENT_AMNIOTIC_FOLDS
failure of the amnion to form involutions
Exact source: MP:0001710
